# Mbnl2

Organism: Mus musculus
Source: miEAA, miRTarBase mature

microRNAs (2):
mmu-miR-425-5p, mmu-miR-300-3p
